# Steroid Biosynthesis

Organism: Mus musculus
Source: PathWhiz, Enrichment Map gene sets
Note: members projected from human orthologs

Genes (21):
- Mvd (mevalonate (diphospho) decarboxylase)
- Lss (lanosterol synthase)
- Hsd17b7 (hydroxysteroid (17-beta) dehydrogenase 7)
- Pmvk (phosphomevalonate kinase)
- Fdps (farnesyl diphosphate synthetase)
- Idi1 (isopentenyl-diphosphate delta isomerase)
- Msmo1 (methylsterol monoxygenase 1)
- Lipa (lipase A, lysosomal acid type)
- Hmgcr (3-hydroxy-3-methylglutaryl-Coenzyme A reductase)
- Sqle (squalene epoxidase)
- Cyp51 (cytochrome P450, family 51)
- Soat1 (sterol O-acyltransferase 1)
- Ebp (EBP cholestenol delta-isomerase)
- Mvk (mevalonate kinase)
- Tm7sf2 (transmembrane 7 superfamily member 2)
- Acat2 (acetyl-Coenzyme A acetyltransferase 2)
- Sc5d (sterol-C5-desaturase)
- Ggps1 (geranylgeranyl diphosphate synthase 1)
- Nsdhl (NAD(P) dependent steroid dehydrogenase-like)
- Fdft1 (farnesyl diphosphate farnesyl transferase 1)
- Dhcr24 (24-dehydrocholesterol reductase)

Identifier: PW000050
